PKMYT1 (protein kinase, membrane associated tyrosine/threonine 1)
Homo sapiens, KEA3, mentha library

Content: binding partners from mentha

Interacting proteins (33):
- FATE1 (fetal and adult testis expressed 1)
- CD3E (CD3 epsilon subunit of T-cell receptor complex)
- CKS2 (CDC28 protein kinase regulatory subunit 2)
- MAPK8 (mitogen-activated protein kinase 8)
- SLC10A1 (solute carrier family 10 member 1)
- IL4R (interleukin 4 receptor)
- SLC71A2 (solute carrier family 71 member 2)
- PLIN3 (perilipin 3)
- FAM20C (FAM20C golgi associated secretory pathway kinase)
- CDK1 (cyclin dependent kinase 1)
- SLC61A1 (solute carrier family 61 member 1)
- ABHD16A (abhydrolase domain containing 16A, phospholipase)
- STEAP3 (STEAP3 metalloreductase)
- ELOVL4 (ELOVL fatty acid elongase 4)
- TMX2 (thioredoxin related transmembrane protein 2)
- LIME1 (Lck interacting transmembrane adaptor 1)
- CCNA2 (cyclin A2)
- CD79A (CD79a molecule)
- MAPK10 (mitogen-activated protein kinase 10)
- SLC30A8 (solute carrier family 30 member 8)
- CCNB1 (cyclin B1)
- CCNB2 (cyclin B2)
- RETREG3 (reticulophagy regulator family member 3)
- CKS1B (CDC28 protein kinase regulatory subunit 1B)
- CLDN8 (claudin 8)
- THOC2 (THO complex subunit 2)
- TMEM216 (transmembrane protein 216)
- TGOLN2 (trans-golgi network protein 2)
- NAALADL2 (N-acetylated alpha-linked acidic dipeptidase like 2)
- PIN1 (peptidylprolyl cis/trans isomerase, NIMA-interacting 1)
- SPINT2 (serine peptidase inhibitor, Kunitz type 2)
- PLK1 (polo like kinase 1)
- TMEM101 (transmembrane protein 101)
